Organism: Homo sapiens
Source: Harmonizome
SNP-phenotype associations curated by ClinVar users from various sources

## Idiopathic basal ganglia calcification 1
Genes: SLC20A2

## Hypothyroidism, congenital, nongoitrous, 1
Genes: TSHR

## Hereditary Paragangliomas and Pheochromocytomas
Genes: SDHB, TMEM127

## Optic atrophy and cataract, autosomal dominant
Genes: OPA3

## Odontotrichomelic syndrome
Genes: ANTXR1

## Severe congenital neutropenia 2, autosomal dominant
Genes: GFI1

## Congenital adrenal hypoplasia, X-linked
Genes: NR0B1

## Sick sinus syndrome 1, autosomal recessive
Genes: SCN5A

## Immunodeficiency 17
Genes: CD3G

## Leber congenital amaurosis 12
Genes: RD3

## Nuclearly-encoded mitochondrial complex V (ATP synthase) deficiency 1
Genes: ATPAF2

## Hereditary sideroblastic anemia
Genes: ALAS2

## UV-sensitive syndrome 3
Genes: UVSSA

## Pigmented nodular adrenocortical disease, primary, 3
Genes: PDE8B

## Alexander's disease
A leukodystrophy that is characterized by the destruction of white matter and the formation of Rosenthal fibers consisting of abnormal clumps of protein that accumulate in astrocytes. (Human Disease Ontology, DOID_4252)
Genes: GFAP

## Siderius X-linked mental retardation syndrome
Genes: PHF8

## Iris coloboma with ptosis, hypertelorism, and mental retardation
Genes: ACTB

## Corneal endothelial dystrophy type 2
Genes: SLC4A11

## Congenital absence of salivary gland
Genes: FGF10

## Intestinal pseudoobstruction neuronal chronic idiopathic X-linked
Genes: FLNA

## Lymphoproliferative syndrome, ebv-associated, autosomal, 1
Genes: ITK

## Vitamin D-dependent rickets, type 1
Genes: CYP27B1

## Microcephaly 12, primary, autosomal recessive
Genes: CDK6

## Niemann-Pick disease type C1
Genes: NPC1

## Charcot-Marie-Tooth disease, type 2A2
Genes: MFN2

## Charcot-Marie-Tooth disease, axonal, type 2s
Genes: IGHMBP2

## Tarsal carpal coalition syndrome
An autosomal dominant disease that is characterized by fusion of the carpals, tarsals, and phalanges, short first metacarpals causing brachydactyly; and humeroradial fusion. (Human Disease Ontology, DOID_0050789)
Genes: NOG

## Renal adysplasia
Genes: ITGA8

## Acth-independent macronodular adrenal hyperplasia 2
Genes: ARMC5

## Parkinson disease 6, autosomal recessive early-onset
Genes: PINK1


Collection: ClinVar Gene-Phenotype Associations
